Organism: Rattus norvegicus
Source: Rat Genome Database disease ontology annotations
Evidence codes: ISO sequence orthology

Genes annotated directly (1):
- Irf1 (interferon regulatory factor 1): ISO from ClinVar; ISO from OMIM

Disease: immunodeficiency 117
A T cell and NK cell immunodeficiency that is characterized by increased susceptibility to disseminated mycobacterial infection apparent in early childhood and that has material basis in homozygous mutation in the IRF1 gene on chromosome 5q31.
Identifier: DOID:0061083
Synonyms: IMD117; Immunodeficiency 117, mycobacteriosis, autosomal recessive
Parent terms: is a autosomal recessive disease; is a T cell and NK cell immunodeficiency; is a Nontuberculous Mycobacterium Infections
